nicotinamide N-methyltransferase activity
Danio rerio, Gene Ontology annotations

Catalysis of the reaction: S-adenosyl-L-methionine(1+) + nicotinamide = 1-methylnicotinamide + S-adenosyl-L-homocysteine.

Identifier: GO:0008112
Parent terms: is a N-methyltransferase activity; is a S-adenosylmethionine-dependent methyltransferase activity
Aspect: molecular function
Evidence codes: IEA electronic annotation

Genes annotated directly (1):
- zgc:64002 (zgc:64002): enables, IEA
